Organism: Mus musculus
Source: miEAA, miRPathDB GO Biological process mature

microRNAs (5):
mmu-miR-135a-5p mmu-miR-135b-5p mmu-miR-23b-3p mmu-miR-532-5p mmu-miR-582-5p

microRNA set: epidermis development
